Organism: Homo sapiens
Source: Enrichr library Jensen DISEASES
Set type: genes associated with a disease
Resource: http://diseases.jensenlab.org/

Genes (20):
- RLIM (ring finger protein, LIM domain interacting)
- MKRN3-AS1 (MKRN3 antisense RNA 1)
- CD8A (CD8 subunit alpha)
- SPICE1 (spindle and centriole associated protein 1)
- FBXL15 (F-box and leucine rich repeat protein 15)
- MKX (mohawk homeobox)
- DPT (dermatopontin)
- CLMP (CXADR like cell adhesion molecule)
- CD4 (CD4 molecule)
- DTYMK (deoxythymidylate kinase)
- CAPRIN1 (cell cycle associated protein 1)
- GPR158 (G protein-coupled receptor 158)
- KLHL2 (kelch like family member 2)
- SPIRE1 (spire type actin nucleation factor 1)
- CCR5 (C-C motif chemokine receptor 5)
- F5H6K3
- TRAPPC4 (trafficking protein particle complex subunit 4)
- DAPP1 (dual adaptor of phosphotyrosine and 3-phosphoinositides 1)
- PRNT (prion locus lncRNA, testis expressed)
- CYB5R3 (cytochrome b5 reductase 3)

Gene list: Smallpox
